BROMPERIDOL
Homo sapiens, DGIdb

Targets (4):
- CYP2D6 (cytochrome P450 family 2 subfamily D member 6 (gene/pseudogene)): DTC
- DRD2 (dopamine receptor D2): inhibitor; ChEMBL, PharmGKB
- ABCB1 (ATP binding cassette subfamily B member 1): PharmGKB
- CYP3A4 (cytochrome P450 family 3 subfamily A member 4): DTC
